Organism: Sus scrofa
Source: Gene Ontology annotations
Aspect: cellular component
Evidence codes: IEA electronic annotation; ISS sequence or structural similarity

Genes annotated directly (2):
- GMPPB: part of, IEA; ISS
- GMPPA: part of, IEA; ISS

GO term: GDP-mannose pyrophosphorylase complex
A protein complex capable of catalyzing the reaction of GTP and mannose-1-phosphate to form GDP-mannose. The complex is a homodimer in most bacteria and a heterodimer in most eukaryotes. In humans, it is composed of a catalytic beta subunit (GMPPB) and a regulatory alpha subunit (GMPPA).
Identifier: GO:0120508
Synonyms: GMPPA-GMPPB complex
Parent terms: is a transferase complex, transferring phosphorus-containing groups
